ZNF30
Homo sapiens, miEAA, NPInter mature

microRNAs (4):
hsa-miR-1224-3p hsa-miR-188-3p hsa-miR-33a-3p hsa-miR-449b-3p
